Organism: Schizosaccharomyces pombe
Source: PomBase single-locus phenotype annotations

Genes whose perturbation gives this phenotype (1):
- sme2 (ncRNA): sme2delta1-574 (partial_nucleotide_deletion, Not assayed or wild type, microscopy) PMID:22582262

Further genes annotated to more specific terms (1):
- clr4 (histone lysine H3-K9 methyltransferase (Suv39) Clr4)

Phenotype: normal RNA localization to chromatin
A cell phenotype in which the localization of an RNA to chromatin is normal (i.e. indistinguishable from wild type).
Identifier: FYPO:0003059
Synonyms: normal RNA localisation to chromatin
Parent terms: is a normal RNA localization
Child terms with annotated genes: normal siRNA loading onto RITS complex (1)
